Disease: Gillespie syndrome
Species: Rattus norvegicus
Database: Rat Genome Database disease ontology annotations
Description: A syndrome characterized by iris hypoplasia, congenital hypotonia, cerebellar hypoplasia, variably cognitive impairment, and ataxia that has material basis in heterozygous, homozygous, or compound heterozygous mutation in the ITPR1 gene on chromosome 3p26.1.
Identifier: DOID:0111578
Synonyms: aniridia, cerebellar ataxia, and mental deficiency; aniridia, cerebellar ataxia, and mental retardation; aniridia-cerebellar ataxia-intellectual disability syndrome; aniridia, cerebellar ataxia, mental deficiency; GLSP; partial aniridia-cerebellar ataxia-mental retardation
Parent terms: is a autosomal genetic disease; is a cerebellar ataxia; is a intellectual disability; is a aniridia; is a syndrome
Evidence codes: ISO sequence orthology

Genes annotated directly (2):
- Itpr1 (inositol 1,4,5-trisphosphate receptor, type 1): ISO from CTD; ISO from OMIM; ISO from ClinVar PMID:10664581
- Pax6 (paired box 6): ISO from ClinVar PMID:25741868
